Organism: Gallus gallus
Source: Gene Ontology annotations
Aspect: biological process
Evidence codes: IEA electronic annotation

Genes annotated directly (1):
- LOC101748577 (uncharacterized LOC101748577): involved in, IEA

GO term: rhombomere 3 structural organization
The process that contributes to creating the structural organization of rhombomere 3. This process pertains to the physical shaping of a rudimentary structure. Rhombomeres are transverse segments of the developing rhombencephalon. Rhombomeres are lineage restricted, express different genes from one another, and adopt different developmental fates. Rhombomeres are numbered in an anterior to posterior order.
Identifier: GO:0021659
Synonyms: rhombomere 3 structural organisation
Parent terms: is a rhombomere structural organization; part of rhombomere 3 morphogenesis
